Organism: Rattus norvegicus
Source: Rat Genome Database disease ontology annotations
Evidence codes: ISO sequence orthology

Genes annotated directly (1):
- Tet2 (tet methylcytosine dioxygenase 2): ISO from OMIM

Disease: Immunodeficiency 75
Identifier: DOID:9004835
Synonyms: IMD75; Immunodeficiency-75 with lymphoproliferation
Parent terms: is a primary immunodeficiency disease
